# Monkeypox virus Zaire-96-I-16 ankyrin-like protein (gene: C1L)

Organism: Homo sapiens
Source: Enrichr library Virus-Host PPI P-HIPSTer 2020
Set type: human proteins that interact, or are predicted to interact, with a virus or viral protein
Resource: http://phipster.org/

Genes (192):
ANKRD6, ANKAR, MIB1, YWHAH, ANKRD33B, ANKLE1, TONSL, A8MQB9, STAT3, TEX14, STAT1, ANKRD16, TRPA1, ANKRD60, FANK1, ANKRD33, UACA, ASB16, ANKRD19P, ANKS6, ANKRD31, ANKS1B, ESR1, ASB15, USH1G,
ANKRD37, ANKRD36C, FEM1A, ABTB2, ANKIB1, ANKRD20A3P, CDKN2A, POTEJ, SOWAHD, ANKRD20A5P, ASAP2, RNASEL, SRC, TRPC5, POTEE, POTEG, INVS, HSPA5, GIT2, ANKRD11, PPP1R12A, PPP1R16A, ANKRD55, ANKRD28, MIB2,
ANKRD24, POTEA, ASB4, ANKRD52, HACE1, OSBPL1A, ANKEF1, PSMD10, NFKBIA, CDK6, ESPN, GSK3B, ANKRD65, ANKRD17, ANK2, UBC, ANKRD63, ANKHD1, ANK1, SHANK1, YWHAB, ANKFY1, ESPNL, ASB2, A8MYG8,
ANKRD23, ANK3, POTEM, NOTCH4, TNKS, DGKZ, TRANK1, ANKRD61, RIPK4, KANK2, ANKRD26, ANKRD39, ANKS1A, EGFR, ANKRD36B, NOTCH1, ABTB3, ANKRD44, ZDHHC17, PPP1R16B, ACAP3, TUBA1C, CTTNBP2, FEM1C, ANKRD46,
TANC1, YWHAZ, ANKRD10, YWHAQ, POTEB, KANK3, TNKS2, DZANK1, TUBA1A, ANKMY2, GABPB2, KANK1, ATM, PRICKLE1, BRCA1, ASB13, NOTCH2, GABPB1, TRIM28, CAMTA1, ANKRD26P1, ASB5, ANKRD20A1, CDKN2B, FEM1B,
ASAP1, TANC2, ANKRD20A8P, ASB3, ZDHHC13, NFKB1, POTEH, YWHAE, ANKRD49, ANKRD20A2P, ANKRD20A4P, ANKRD34B, EHMT2, GRB2, POTEC, ILK, AGAP4, ANKK1, ANKRD7, ANKRD22, TUBB4B, ASB12, ASPG, EHMT1, ASB18,
PPP1R13B, CASKIN2, PPP1R12B, NFKBIZ, ASB6, ANKS4B, YWHAG, ACAP2, POTEF, ASB10, ANKRD42, ANKRD1, ANKRD35, MYO16, ANKDD1B, TUBB, ANKRD2, DAPK1, ASB1, TNNI3K, ANKLE2, NFKBID, TP53, NFKBIB, ANKRD66,
ANKRD18B, CSNK2A1, GPANK1, ANKDD1A, PPP1CC, POTEB2, ASB14, CASKIN1, GLS, ASB7, ANKRD53, ASB9, TRPV5, BCL3, CLPB, POTEI, ANKRD27
